motor neuron axon guidance (GO:0008045)
Danio rerio, FishEnrichr library GO Biological Process 2018

Set type: genes annotated to a Gene Ontology biological process

Genes (36):
capn1a cdh2 chodl chrna1 chst11 col6a3 e2f7 e2f8 etv5b flt4 foxc1a gli2a hif1ab kcnc3a lama1 lhx1a musk nkx2 notum2 nrp1a nrxn2a pin1 plod3 pls3 plxna3
ppp1r12a rest rtn4b scn8aa sema3aa sema3ab smn1 stat3 tmem41b vegfaa vegfc
